microRNA set: RP11-440L14.1
Species: Homo sapiens
Database: miEAA, NPInter precursor

microRNAs (4):
- hsa-mir-191
- hsa-mir-206
- hsa-mir-24-1
- hsa-mir-6807
